Organism: Homo sapiens
Source: Harmonizome dataset DISEASES Text-mining Gene-Disease Association Evidence Scores
Set type: disease
Association: gene-disease associations from automated text-mining of biomedical literature
Measurement: association by text-mining

Genes (441):
MYOC, OPTN, WDR36, CYP1B1, LOXL1, SRBD1, TMCO1, TGFB2, CDKN2B, ATOH7, SIX1, PEX19, HEYL, ASB10, TMTC2, CAV2, SIX6, LTBP3, LMX1B, EDN1, LTBP2, ADAMTS10, XPOT, OLFM2, ELOVL5,
FN1, PTGDR, FOXC1, CAV1, RAB8A, RFTN1, PCOLCE2, NTF4, CCN2, GAS7, SLC6A1, ZNF469, SLC4A10, ZP4, FBN1, PDIA5, RASSF3, PLXDC2, ODR4, COCH, TMTC1, OPTC, C12orf56, OPA1, TMEM182,
MVB12B, GSTM1, ZNF343, MMP2, OLFM3, NBPF12, GSTT1, GSTT4, PITX2, TIMP2, HRAS, NCK2, AFAP1, PPCDC, GNB2, TGFB1, PSD4, DTWD2, OLFM1, TBK1, CPNE1, SYBU, UFSP2, COL5A1, FNDC3B,
BIRC6, VAMP5, MTHFR, CNIH2, VAV2, GPNMB, BMP7, TIMP1, CDC7, DMXL1, PARL, MMP1, PTGFR, PER2, APOE, RASSF5, VAV3, TBC1D17, PRB3, DOCK3, THBS1, SLC23A2, SOX30, CRYBB1, CNTNAP4,
SLC1A3, SNX16, TBKBP1, SLC23A1, DYNC1I2, USE1, HYAL3, MFAP2, NFIC, NFIX, RND2, ADAMTSL3, LOX, TYRP1, GTF3A, COL8A2, SLC1A1, ADGRL2, LOXL2, CTNNBL1, BTBD3, STIP1, TANK, HEY2, CRYAB,
VCAN, SOD2, HS3ST1, NOS3, CDC42BPB, LUM, MMP9, TULP3, MT-ATP8, C7, ANGPTL7, LTBP1, IGHA2, EFEMP2, MXD3, PADI2, MMP3, PEX5, PRR4, SEC14L2, RPN2, CD44, CAPZA1, GSTM3, SPARC,
SLC2A14, IRF6, NDC1, AGTR2, COL15A1, ELN, MYO6, CALCR, TPT1, DCLK1, RAB12, ARHGAP21, GDF11, CD80, TGFBR3, PER1, CHSY1, PAK5, DCT, BMP4, GLCCI1, NR3C1, PLCB4, PAX6, CA2,
NCOA2, HSPA5, OPA3, IL15RA, MFN1, MS4A3, FBLN1, GSTA4, TAF8, NARF, SCN4B, CARD10, ITPR3, IBTK, FHOD1, GNS, CDK14, ITIH2, SLC2A3, SLC12A2, ADGRL3, SRSF9, EDNRA, ADGRL1, TP53,
GPT, IL1A, VRK2, MTF1, ATP10A, ARF4, SH3PXD2B, JCHAIN, CBARP, MATN2, UFD1, EDNRB, EFNA5, GSTA3, ATP2B4, GSTA2, DCN, PRLH, TNC, GSTA1, GPX4, OLFML3, EFEMP1, MYL9, CYCS,
AXL, GMDS, SPON2, ASAP1, FMOD, PRKAA1, AKAP13, CAT, PRKCQ, FBXO11, ACTR2, TARDBP, SEMA6A, PHGDH, ADRB1, COL8A1, ATP1B1, COL1A1, FBXW2, TNF, TGFBI, TRPM5, NCK1, FRZB, DEFB4A,
SFRP1, BGN, SERPINE1, NPR1, TLR4, BDNF, IL20RB, GLB1, GPX5, DTNA, SRSF5, WASL, NRG2, TRIM63, SLCO2A1, ANG, GPX1, PRKACB, SMAD7, LPAR1, PDP1, EP400, GIN1, LAMP1, CNTN4,
PON2, AQP5, OGN, ECE1, VAV1, LAMC1, PSMB5, SYCN, SRSF3, HTT, GRIN2D, ANK1, LDB1, RXRA, ZBTB17, ECE2, VAMP8, TNFAIP6, DHRS9, AKR7A3, PLEKHN1, HAPLN1, IL6, TSPAN12, GJA1,
BRWD1, BAG6, ANGPTL6, PTGDS, ZNF569, ZNF763, ZNF501, ZNF629, NID2, BMP3, DPP6, IGHA1, LCN1, FBLN2, SLC6A7, LRP5, ENTPD2, ZNF44, FSTL3, BMP5, EYS, CISH, ADRB2, MGST1, KCNK6,
IL20RA, NGF, TMC8, FUT7, SENP1, BCL6B, FZD2, KERA, MFN2, DNM2, FASLG, GPR17, CSTB, ICA1, WWTR1, REL, FRMD6, PGF, DPT, NTM, CITED2, RPGR, XRCC1, COL18A1, ENO2,
PLCB1, SLC25A18, SNAP25, REV3L, C1QBP, AQP1, RERE, FOXP2, VSX1, PNPLA6, ADCY10, ERCC5, GRIN2B, NPHP4, CREBBP, NLRP12, TFRC, SDCBP, IKBKG, MAP3K5, NEUROD1, THEM4, RPGRIP1, SZRD1, LCT,
ERG, ARPP21, RLBP1, PSMA7, KNG1, MKI67, HSPA9, FCER1A, WIF1, SFN, PRSS21, ZEB2, APOH, AQP4, RDX, CRP, GAS1, HECA, HAND2, FIG4, ST6GALNAC1, LAX1, CA10, AQP7, NDUFA5,
FGF5, GSTP1, CASP14, MBP, H4C4, H4C5, H4C15, H4C12, H4C8, H4C3, H4C2, H4C1, H4C6, H4C9, H4C11, H4C14, NBPF8, H4C13, H4C16, FUS, PTGS2, SOAT1, CELA1, ANK2, GRIN2A,
CHEK2, KLK1, THBD, CELA3B, RNASE2, ATG5, TDP1, ESM1, OGG1, MTHFD1, BCAN, LGALS8, BMPR2, RAB1A, FZD7, ZNF436

Set: open-angle glaucoma
A glaucoma characterized by optic nerve damage resulting in progressive loss of visual field and increased pressure in the eye due to trabecular blockage. (Human Disease Ontology, DOID_1067)
